Disease: spinal muscular atrophy with progressive myoclonic epilepsy
Species: Mus musculus
Database: Rat Genome Database disease ontology annotations
Description: A motor neuron disease characterized by severe and progressive myoclonic epilepsy and lower-motor-neuron disease that has material basis in homozygous or compound heterozygous mutation in the ASAH1 gene on chromosome 8p22.
Identifier: DOID:0111527
Synonyms: hereditary myoclonus and progressive distal muscular atrophy; hereditary myoclonus-progressive distal muscular atrophy syndrome; hereditary myoclonus with progressive distal muscular atrophy; Jankovic Rivera syndrome; SMA-PME; SMAPME
Parent terms: is a autosomal recessive disease; is a childhood spinal muscular atrophy; is a distal myopathy; is a progressive myoclonus epilepsy
Evidence codes: IAGP association of genotype and phenotype; ISO sequence orthology

Genes annotated directly (1):
- Asah1 (N-acylsphingosine amidohydrolase 1): IAGP from MouseDO; ISO from OMIM; ISO from ClinVar PMID:16199547
